Organism: Homo sapiens
Source: ChEA3 tissue library, fibroblast
Content: genes co-expressed with the factor in samples of this tissue

Co-expressed genes (300):
ADRB1, TBR1, FAM110D, MIR9-1HG, AC004386.4, ADAMTS18, PPIAL4G, FOXB1, NOVA1, ATP8A2, HNF1B, ZNF688, CRB1, ADPRHL1, RIPPLY3, RND1, MSX1, AICDA, AC008686.1, EMCN, OPRK1, CTD-2062F14.2, LILRA5, IFNL3P1, RP5-928E24.4,
CCDC170, PSD4, SLITRK2, GSTO2, PAX6, RP1-296G17.3, STAR, MOBP, GAN, RP11-329N22.2, KB-1980E6.2, KLRK1, SHISA9, GRIA4, GCM1, TMPRSS11B, KLF15, CCL16, NTNG2, RP11-350G24.2, PPIE, DNAJB5P1, ALG14, ABC7-42418200C9.1, ARK2C,
AFMID, RP11-628J14.1, ERLIN2, RPS6P21, SCLY, SLC25A48, SLC5A5, MAPKBP1, CELF5, TRMT9B, FUT2, ZNF285, MAS1, GDF7, POM121L9P, TEDDM1, ASGR1, AC002429.5, RP11-638L3.4, TLCD2, KRTAP4-16, TMEM41A, OR8B5P, AC083899.1, TCEANC,
DCAKD, NOVA2, RBBP8P1, DOK2, BLTP3A, IL1RAPL1, UCN3, RP11-252A24.2, MICA, ERBB4, PPP1R9A, CICP27, LMO3, SLC16A10, CCNDBP1, CDKL1, AC092638.2, RASA4B, OR7E148P, AFF2, GAD2, ZNF66, C6orf132, TNIP3, HS3ST2,
PCBD2, NIFKP4, YEATS2, FOXI2, RP11-350E12.5, CD3G, BCL10, AQR, SYT12, LGI1, RPS3AP46, FKBP9P1, TSPAN10, HINT3, POU2F3, MPZL3, ANKRD34A, FAR2P1, SIAE, MAFA, SFI1, SIX3, TTI2, LMOD2, ST8SIA1,
PEAK3, KCNMB4, MATCAP2, IRF4, ZNF3, AC074141.3, RND2, RHD, NDRG2, SACK1H, HS3ST3B1, TMEM107, ZFR2, DGAT2, ICA1, SLC24A4, NPFFR1, ANKRD62, KDM3B, SENP2, TEX2, ZNF284, AC004019.10, JAKMIP2, GPR35,
RPL6P21, DOCK8, AGBL2, HS3ST4, DNAL1, MEIOC, PPIL6, SRGAP2B, ZNF705D, TSPAN32, NOS1AP, PAK5, GTF2IRD2, PGPEP1, RTEL1P1, FBXO48, RP5-964H19.2, UBE3D, XYLT2, ITGAX, EFCAB12, RP11-333E13.4, CELF4, SERAC1, RP1-131F15.2,
DSTNP1, ZBTB25, NDUFB1, GNPTAB, ADGRF1, SLC15A1, EMX2, RP11-503N18.5, LMX1A, RAB37, SGPL1, NFATC3, FCGR3B, SKIDA1, EPO, BOD1L2, HDC, PGLYRP2, PROSER3, EXOSC6, DMRTB1, H2BC26, IRGC, AKR1C8, VWA5B2,
SLC29A4P1, AC115115.4, GOLGA2P6, RP11-558F24.2, PCDHGB6, DUTP4, CBX1P5, OR4K5, RP11-51E20.1, IGKV3OR22-2, AC110754.3, CENPUP2, SBK3, SLC25A5P9, ICA1L, CST8, AF165138.7, RPL23AP22, MEP1AP4, AC140725.8, ICOS, GPLD1, NUGGC, ARHGEF9, KLF8P1,
KYNUP3, TECTB, SULT1C2, RPS6KA6, PGAM1P11, ABHD17AP6, PAX2, DAW1, PROCA1, ADCYAP1R1, KIF3B, RP11-69H7.2, EPHA3, RP11-527L4.9, LAIR1, MYH7B, RPLP0P2, DCP1A, FIS1, RP11-959F10.5, CCDC78, RREB1, MPO, LCE1B, DAPK2,
AMER3, CSPG5, AC098614.2, SFTPC, MDGA2, SPRR2E, FANCD2, H2AC7, SLC26A4, PRR9, SLC12A5, TAF1D, CD180, GPT, FAM197Y9, DLX6, HNF4A, ALDH1B1, ONECUT2, H4C13, LRP12, AC006987.6, NUTM2G, SCRG1, RPL37AP1,
ODAD1, PXYLP1, MTHFD2P1, GPR157, IL10RA, ELAVL3, ADAM20P1, TMEM120B, SAMD12, STS, USP27X, CTC-479C5.12, ELAPOR1, ERAP2, ZNF578, CFAP157, CDH4, H2BC3, DPP9, NCKAP1L, ANO5, SATB2, MARCKSL1P2, PCYT1B, S1PR3

Transcription factor: ETV3 (ETS variant transcription factor 3)
